PHOX2B (paired like homeobox 2B)
Homo sapiens, ChEA3 tissue library, circulatory

Content: genes co-expressed with the factor in samples of this tissue

Co-expressed genes (300):
IGHV1-18 IGHV3-23 IGHG3 IGLV3-21 IGHV1-69 IGHV3-48 IGHV3-21 IGHG4 IGKV4-1 SEZ6L RPL39P29 IGHV1-69-2 SLC5A7 MTRNR2L5 IGKV1-17 IGLV4-69 DPT IGHV4-34 IGHJ5 IGKV1-27 IGKV3-11 IGLV1-44 IGKJ3 RPS6P12 ANGPTL7
AC010967.1 CHODL AC141272.1 RP11-294C11.2 IGKV7-3 SUMO2P8 IGHV4-28 IGHM CADM2 MTCO1P39 AADACL2 IGHV1-46 EIF4E2P1 RP11-294C11.5 RP11-89A16.1 IGLC7 AC113618.2 IGHV7-81 MTND1P19 KL POLR2KP2 IGKV2D-29 IGKV1D-39 RP11-1113L8.6 MAB21L3
CNTN4 FAM180B ALDH7A1P2 NUTF2P8 MTRNR2L7 CLEC10A IGHV1-2 LIPT1P1 IGKV3-20 GASK1A IGLV3-25 IGLV3-1 IGKJ4 RPL30P9 PLP1 IGKV3-15 TEX47 MEOX1 SCN4B HMCN2 CSH1 OR5AM1P MTND5P30 IGKJ2 KCNK10
AC103563.5 B3GNTL1P2 CTD-2526L21.3 IGHV3OR15-7 JCHAINP1 IGKV3D-11 MTND6P17 OOSP1P1 OR5D2P RP11-158C21.3 RP11-282M16.1 RP11-536C10.3 IGHV3-49 MTND1P28 RP11-404F10.5 RP11-305F5.2 SCN7A RP11-475D10.5 P2RY14 IGHV4-59 ASPN BNIP3P34 RP11-81A1.8 AC099799.1 GS1-410F4.5
RP11-296L22.7 C1QTNF3 IGLV3-10 MTND1P30 IGHV5-51 RP11-111A24.2 RP11-424I3.1 RP11-692E14.1 PI16 ASTN2 IGLV2-5 AC124914.3 RP11-1152B5.1 THBS4 COL28A1 PIRT AVPR1A IGSF10 NRXN1 IGLV2-23 AC233755.1 MTRNR2L4 RPL17P25 IGKV1-5 CYP2C9
CXCL13 HTN3 ADAMTSL3 RP11-526A4.1 PMP2 COLGALT2 ADRB3 RP4-730D4.1 TBC1D8B IGHV2-26 RP11-40H19.1 ATP5F1AP10 NSG2 FCRL5 CSRNP3 PHYHIPL RP11-47I22.4 CAPN6 AC004004.2 CILP IGKV1-12 WFDC11 TATDN1P1 APOLD1 SPRY1
DIP2C-AS1 REXO1L1P OR6C68 ENPP7P7 IGLV8-61 RP11-449D8.3 RP11-529O20.2 VSTM2A PPM1E PPBP FAM228B TRBV5-1 OMD CAB39L RP11-231I13.2 NTRK2 FSIP2 IGHV1-24 DGCR5 SORCS1 ANGPTL1 GPR174 GNAL COL6A6 XKR4
COL24A1 SNRPGP9 MTND1P11 IGKV6D-21 RP5-1052I5.2 TMEM212 TMEM176A ADGRG2 PTN CD1E RP11-231N9.1 IGKV6-21 OR10AH1P RP11-749H20.3 MTND5P14 CSTPP1 CBX5P1 SPINK9 IGHV3-72 KIAA1328 MTND2P26 RBMS3 TSHZ2 IGHG1 SLC38A11
E2F3P1 TMOD2 MTATP6P11 HTRA4 RP3-428A13.1 CISD1P1 HLA-DRB4 ATP9B KYNU KRTAP13-4 ELAVL4 IGKV2-30 FRK RP11-30L15.4 SPDYA ABO ZPBP2 IGHJ3 ANKRD36BP2 MTND5P5 RP11-589M4.4 GUCY1A2 IGKV2-28 MTRNR2L11 IGLC3
SKINT1L CLVS2 IGLL5 CYSLTR1 PGM5P2 ADGRL3 CREB5 UGT8 SIK1 KPNA5 MTND5P24 RP11-26C10.1 GRAMD4P3 MIPOL1 NRK RORA GABRB3 RP11-577N1.2 IGHG2 MORC4 RP11-12A20.7 IGLV3-12 POTEC RP3-522P13.2 SERPINI2
CRIPAK TRBV4-3 IGKC ADAMTS16 CTD-2265D6.2 GABRP FBXO15 IGF2 CD1B SETBP1 MTATP6P22 RP11-505K1.1 TNRC18P2 ZSCAN30 GRIK3 AC115115.4 RP11-301G23.1 SPP2 CENPUP2 AGT MXRA5 SLC5A12 IGHJ6 RP11-289A15.1 AL136097.1
NXPH1 KIF18BP1 RLIMP1 IQCF3 AP002962.1 GATM PTPRZ1 SHISA9 SLAMF8 TEX35 CYP46A1 CBFA2T3 RP11-745H7.1 SFT2D2 CYP11B1 WNT2B IKZF3 GAS7 ORC4 DCLK1 NEDD4 NALF2 RP11-10E6.1 SELENOP RP11-539G18.1
